microRNA set: GO0008219 cell death
Species: Mus musculus
Database: miEAA, miRWalk GO mature

microRNAs (28):
mmu-miR-497a-5p, mmu-miR-210-3p, mmu-let-7b-5p, mmu-miR-34a-5p, mmu-miR-136-5p, mmu-miR-124-3p, mmu-miR-30e-5p, mmu-miR-195a-5p, mmu-miR-16-5p, mmu-miR-425-5p, mmu-miR-149-5p, mmu-miR-34c-5p, mmu-miR-181a-5p, mmu-miR-15a-5p, mmu-miR-7b-5p, mmu-miR-449a-5p, mmu-miR-503-5p, mmu-miR-181a-1-3p, mmu-miR-17-5p, mmu-miR-24-3p, mmu-miR-223-3p, mmu-miR-221-3p, mmu-miR-324-3p, mmu-miR-34b-5p, mmu-miR-340-5p,
mmu-miR-362-5p, mmu-miR-301b-3p, mmu-miR-26a-5p
